Organism: Mus musculus
Source: miEAA, miRPathDB GO Cellular component mature

microRNAs (4):
- mmu-miR-615-5p
- mmu-miR-3964
- mmu-miR-27a-5p
- mmu-miR-653-5p

microRNA set: perinuclear region of cytoplasm
